pyrimidine nucleotide transport (GO:0006864)
Mus musculus, miEAA, GO Annotations indirect mature

microRNAs (2):
- mmu-miR-1952
- mmu-miR-677-5p
